MYCN
Homo sapiens, miEAA, NPInter mature

microRNAs (12):
- hsa-miR-1915-3p
- hsa-miR-592
- hsa-miR-518c-3p
- hsa-miR-29a-3p
- hsa-miR-422a
- hsa-miR-29c-3p
- hsa-miR-105-3p
- hsa-miR-2355-5p
- hsa-miR-29b-2-5p
- hsa-miR-122-3p
- hsa-miR-767-3p
- hsa-miR-93-3p
